Set: tachyzoite
Species: Homo sapiens
Database: Harmonizome dataset TISSUES Text-mining Tissue Protein Expression Evidence Scores
Description: Oval, quickly multiplying trophozoite of Toxoplasma gondii, found in all tissues except non-nucleated erythrocytes during the acute stage of toxoplasmosis. (BRENDA Tissue and Enzyme Source Ontology, BTO_0001346)
Set type: tissue
Association: protein-tissue associations from automated text-mining of biomedical literature
Measurement: association by text-mining

Genes (169):
BAG1 GPAT3 BAG5 TSPO CENPV CD99 UPRT ZNF675 CD4 P4HB ENO1 SRCAP CD79A HSPA4 CD9 REXO4 DERA ZFP1 PKLR LDHA DHFR PKM TNF RPS2 PUS1
RACK1 CACTIN HSPD1 RHBDL1 RPS13 TNFRSF8 MYD88 PFN4 ADK IL4 RSPH1 RPS27 RPS17 GPX6 ATG3 PFN2 LCP1 NCBP3 PFN1 MT3 FDPS TSR1 CALM3 CALM2 CALM1
MAF1 TOX4 GLYATL1 HDAC3 NELFCD ENO2 DNAH8 LPO MLC1 ARG1 OR10A4 H2AC20 H2AC18 H2AC19 IDO1 TRIO HSP90AA1 CST1 MERTK LARGE2 TGM6 SPINT2 IL3RA UNC93B1 IFNE
FDFT1 TSPYL2 FMN2 CNST IL10 CTSL SPON2 DHX9 ASAP1 CAMLG ZNF35 METAP1 GAPDH IL2 CCL2 PAG1 CXCL10 GALNT12 MIF PRF1 ARF6 PID1 TUBB TYMS IFNG
MCM8 GPI PANX2 DUSP4 CALU YJU2B CD80 TPR TXN TLR4 HLA-B NXN GLB1 BCL2A1 SLK ABCE1 RBM17 EMP2 IFI30 TICAM2 IL1A CCNH DEFA5 STAT6 PFKM
ROM1 MDH1 CD86 MGAT4C FDXR CD40 CCR5 LTF NCR1 CD59 FBP1 STAT1 SLC20A2 PTN METAP2 RAB11A MED28 MAPK1 KAT5 SERPINB6 CHST3 GSR PAF1 SERPINA4 FLNB
PGK1 DHODH UPP1 ZNF77 IL18BP RAE1 SAG HAT1 PNP NDUFB9 TXNDC9 GDA MCOLN1 ENO3 ABHD14A CD37 ACOT7 ANXA1 PGAM2
